nuclear membrane complex Bqt3-Bqt4
Schizosaccharomyces pombe, Gene Ontology annotations

A protein complex that resides in the inner nuclear membrane and anchors telomeres to the nuclear envelope. In fission yeast, it is composed of Bqt3 and Bqt4.

Identifier: GO:1990862
Parent terms: is a membrane protein complex; is a nuclear protein-containing complex; part of nuclear inner membrane
Aspect: cellular component
Evidence codes: IBA biological aspect of ancestor; IEA electronic annotation; IPI physical interaction

Genes annotated directly (2):
- bqt3 (bouquet formation protein Bqt3): part of, IPI with bqt4 PMID:19948484
- bqt4 (integral nuclear inner membrane protein Bqt4): part of, IPI with bqt3 PMID:19948484; IEA; IBA
